Organism: Homo sapiens
Source: Enrichr library Virus-Host PPI P-HIPSTer 2020
Set type: human proteins that interact, or are predicted to interact, with a virus or viral protein
Resource: http://phipster.org/

Genes (9):
CD8B SFN VPREB3 YWHAB YWHAE YWHAG YWHAH YWHAQ YWHAZ

Gene set: Ebola virus - Mayinga, Zaire, 1976 ssGP (gene: GP)
